Transcription factor: ZNF234 (zinc finger protein 234)
Species: Homo sapiens
Database: ChEA3 tissue library, brain
Content: genes co-expressed with the factor in samples of this tissue

Co-expressed genes (300):
RP11-10A2.1, MTND2P19, RP11-12D24.6, PPP1R26P1, ATP6V0E1P2, RPL21P109, AC008069.2, RP11-466G12.3, ABCC9, ZNF252P, SRGAP2C, RP11-225N10.3, SMARCE1P1, PGAM1P9, ZNF268, FZD4, NOL8, RP11-218E15.1, ANKRD20A18P, HIGD1AP17, RP5-1097F14.1, C6orf62, GPR82, TSC22D2, PTPRZ1,
RDH16, RP11-268I9.1, SLC25A42, RP11-793H13.12, SIRPAP1, RP11-570J4.2, SEMA3E, ZFX, MORF4L1, RP5-947P14.2, FTHL17, LDHAL6CP, RNF135, RP11-488L18.6, RTTN, RP11-638I2.10, ATXN3L, HBS1L, CCDC126, RP11-812E19.14, SRSF6, KRT18P25, C6orf163, RP5-849L7.1, RAD54B,
RP11-74M13.4, RPSAP36, ZNF555, ATP6V1G1P7, TECRL, NXNL2, RP11-51L5.5, ZNF292, KRT17P4, RP1-48J14.1, SRPRB, VDAC1P4, PPP1CB, FNDC3B, ANKRD10, RGS13, PRAMEF1, RP11-301M17.2, RP3-452M16.1, RPL7P35, TRIM50, ACSM2A, ZNF677, EIF4E, POTEC,
ZNF518A, ERVW-1, F2RL3, USP9YP2, SLC5A1, ZGRF1, SON, CICP11, EFCAB3, ZNF286A, DNA2, RP11-508N22.6, TPH2, NBPF26, RP11-493E3.1, SLFN12L, XX-CR54.1, AASS, KCNA7, THRAP3, RP11-107C16.2, IGFL4, LXN, MRPL42, HTN1,
RP11-526A4.1, ADRB3, LCLAT1, BRD8, DYNLT1, WT1, FAM110B, DTWD1, XRRA1, RP11-153M7.3, GUSBP2, POU5F2, SPATA31E1, TEX35, NPM1P30, CORO2A, CISD1P1, SPATA6L, ZC3H11D, KRT17P7, LECT2, THOC2, TP53BP1, ABCA11P, TOR1AIP2,
RRM1, MDM4, LINC02898, FGF10, FAM111A, ATPSCKMT, MYOM3, RTKN2, ZNF662, AP4B1, TENT5A, C4orf36, CASP2, NHSL1, DYNAP, SET, EPPIN, TMEM236, NBPF14, PARP15, RPL23AP44, TRIP13, PDE6A, CBX5, TRIM15,
MTPAP, CCDC185, FBXO48, ZNF562, AP002962.1, RANP1, RECQL, ADGRF1, RBM7, ADNP, GEN1, IKZF3, HSD17B2, AC008072.1, DELEC1, KIR3DX1, CEP350, RP11-307A17.2, STAG3L3, CYSLTR1, ANAPC5, RBM28, CALM2, SLFN12, SNRPGP10,
MKI67P1, ANKLE1, RP5-1000K24.2, TNFRSF9, SOX6, CCDC122, ZFYVE16, ATOSA, MAP1B, HAT1, RP11-229P13.2, CD46P1, SIGLEC10, AC080002.1, ESR2, PCMTD1, ERO1A, CASP14, REXO1L1P, CHRNB4, SOFU1, AC002542.2, SRGAP2B, AEBP2, UGT1A1,
PKD1L2, TCF23, PAFAH1B2, GSG1, SARNP, PRKY, PCDHA9, RP11-481K16.2, RP11-749H20.3, NOSTRIN, TIMCCP1, C18orf54, RP11-453N18.1, AC016716.1, RP4-635E18.9, LILRB4, MMS22L, HNRNPA3P11, CERKL, HIGD1AP12, C1orf56, PSMA2, RP11-252A24.2, PGBD2, IDE,
RP11-40C6.2, PHC3, CEACAM6, ARHGAP15, CTCFL, RBPJ, IQCF3, SLX4IP, IL12RB1, MAP3K1, DIRAS3, ACOXL, NUP43, HTN3, SRSF3, DUXA, SHISAL2A, ACSM2B, NAA15, NUP107, RP11-286N22.8, TEX13C, SIKE1, TRBV30, CLLU1,
AVIL, EYA3, OPHN1, METTL17, KCNK6, MDS2, KCNE1, STRN3, ADGRG4, RP11-79D8.2, RP11-697H9.5, GOSR1, SPATA1, HELB, PARP2, AL023806.1, C1orf167, NECTIN4, RP11-212D19.4, ETNK1, FAM76A, IARS2P1, RP11-572P18.1, SOX4, CENPQ,
VAV3, CTD-2554C21.2, MCOLN3, MIER1, ZNF969P, NUDT19, RP11-460G11.2, NDUFV2P1, CIP2A, SBNO1, IGFL2, ARGFXP2, RP11-745A24.3, GADL1, CHD7, CSNK1A1, PRR13P2, RO60, ASB4, SAR1B, CFAP69, TMEM67, TMEM267, TGIF1, CNOT9
